Wuchereria bancrofti: curated Gene Ontology annotations
Source: UniProt-GOA
Evidence codes: ISS sequence or structural similarity

fatty acid binding (molecular function, GO:0005504)
- far-1 (Fatty-acid and retinol-binding protein 1): enables, ISS PMID:12106870

retinol binding (molecular function, GO:0019841)
- far-1: enables, ISS PMID:12106870

extracellular region (cellular component, GO:0005576)
- far-1: located in, ISS PMID:12106870
